Organism: Homo sapiens
Source: miEAA, miRWalk GO mature

microRNAs (60):
- hsa-let-7b-5p
- hsa-miR-1-3p
- hsa-miR-103a-3p
- hsa-miR-106b-5p
- hsa-miR-10a-5p
- hsa-miR-10b-5p
- hsa-miR-1226-3p
- hsa-miR-1229-3p
- hsa-miR-124-3p
- hsa-miR-125b-5p
- hsa-miR-130b-5p
- hsa-miR-135a-5p
- hsa-miR-135b-5p
- hsa-miR-142-3p
- hsa-miR-148a-3p
- hsa-miR-155-5p
- hsa-miR-16-5p
- hsa-miR-17-5p
- hsa-miR-183-5p
- hsa-miR-186-5p
- hsa-miR-192-5p
- hsa-miR-196a-5p
- hsa-miR-196b-5p
- hsa-miR-200a-3p
- hsa-miR-21-5p
- hsa-miR-210-3p
- hsa-miR-214-3p
- hsa-miR-215-5p
- hsa-miR-221-3p
- hsa-miR-222-3p
- hsa-miR-26a-2-3p
- hsa-miR-26a-5p
- hsa-miR-26b-5p
- hsa-miR-27a-3p
- hsa-miR-296-3p
- hsa-miR-29c-3p
- hsa-miR-30a-5p
- hsa-miR-30c-5p
- hsa-miR-31-5p
- hsa-miR-32-5p
- hsa-miR-320a-3p
- hsa-miR-320b
- hsa-miR-324-3p
- hsa-miR-331-3p
- hsa-miR-335-5p
- hsa-miR-34a-5p
- hsa-miR-373-3p
- hsa-miR-375-3p
- hsa-miR-3928-3p
- hsa-miR-423-5p
- hsa-miR-484
- hsa-miR-505-3p
- hsa-miR-532-3p
- hsa-miR-559
- hsa-miR-562
- hsa-miR-590-3p
- hsa-miR-615-3p
- hsa-miR-661
- hsa-miR-744-5p
- hsa-miR-769-3p

microRNA set: GO0045296 cadherin binding
